# structural molecule activity conferring elasticity

Organism: Gallus gallus
Source: Gene Ontology annotations
Aspect: molecular function
Evidence codes: IEA electronic annotation

The action of a molecule that contributes to the structural integrity of a complex or assembly within or outside a cell, providing elasticity and recoiling.

Genes annotated directly (1):
- A0A8V0ZUU8: enables, IEA

Further genes annotated to more specific terms (1):
- ELN (elastin)

Identifier: GO:0097493
Parent terms: is a structural molecule activity
Child terms with annotated genes: extracellular matrix constituent conferring elasticity (1)
